# neutrophil aggregation

Organism: Canis lupus familiaris
Source: Gene Ontology annotations
Aspect: biological process
Evidence codes: IBA biological aspect of ancestor; IEA electronic annotation

The adhesion of one neutrophil to one or more other neutrophils via adhesion molecules.

Genes annotated directly (3):
- S100A9 (S100 calcium binding protein A9): involved in, IEA
- LOC119881359 (nuclear pore-associated protein 1-like): involved in, IBA; IEA
- A0A8I3N5L4: involved in, IEA

Identifier: GO:0070488
Synonyms: neutrocyte aggregation; neutrophil leucocyte aggregation; neutrophil leukocyte aggregation; neutrophilic leucocyte aggregation; neutrophilic leukocyte aggregation
Parent terms: is a leukocyte aggregation
